# chr20 58817615 58818313

Organism: Homo sapiens
Source: miEAA, miRBase Cluster precursor

microRNAs (2):
- hsa-mir-296
- hsa-mir-298
